Transcription factor: ZFP64 (ZFP64 zinc finger protein)
Species: Homo sapiens
Database: ChEA3 tissue library, prostate
Content: genes co-expressed with the factor in samples of this tissue

Co-expressed genes (300):
HTR1D, REEP2, FAM131C, TMEM39B, PEX14, CEP85, SLC66A1, PSMB2, ORC1, PSRC1, SZRD1, MUL1, SH2D5, AUNIP, SPOCD1, IL22RA1, KIF17, PLEKHM2, EFHD2, CDC20, ADGRB2, GPR3, ZYG11A, AKR7A2, SLC6A17,
CDCA8, MAD2L2, DCLRE1B, TP73, LYPLA2, TOE1, TMEM201, DMAC2, RNF220, CIZ1, FTH1P1, BEST4, C16orf95, RUNX3, WDR62, ACOT4, ZBTB17, HPDL, TAFA3, RP11-58A11.2, OXCT2, LY6K, IAPP, AC008759.1, ZNF74,
CAPZB, TEX46, TEX38, CFAP276, HCRTR1, UBIAD1, CHCHD2P6, CFL1P6, RP11-5P18.10, CFAP57, GPATCH3, TEKT2, CDKN2C, E2F2, DPH2, CPLANE2, KTI12, HAO2, IL12RB2, C1orf159, GALE, CARM1, SLC2A6, TRNP1, AKR7A3,
SMIM12, SHKBP1, RP1-27O5.3, KANK4, RP11-490K7.4, PRDM13, HSPE1P8, SLC2A7, MUTYH, DMBX1, UBL4B, MRTO4, DYNLT4, CENPS-CORT, NECAP2, RPS15AP10, ACTG1P4, ANKRD13C-DT, CALML6, PEF1, EPHA8, C1QTNF12, GABRD, ANO7L1, ZNF691,
RAB42, CSF1, LRRC3, FAAHP1, ATP13A2, HES5, IL23R, CHD5, DISP3, TMIGD3, RP11-767N6.2, AC090154.1, TOR4A, B4GALNT1, NAGPA, PHF19, BEND5, CPNE2, ZSCAN20, DDOST, G6PD, CIROZ, ROR1, TNNI3K, PARS2,
ZFP69, ENTREP3, SPAG17, CCDC163, HPCAL1, FAM167B, SYT6, CYP4Z1, CTRC, ZFP69B, ELOCP19, AK2, ATXN7L2, TMEM61, RAD54L, ZNF593, PPM1J, ERICH3, CCDC24, RBP7, RAB34, TXNDC12, CD164L2, CTBP2P4, PLA2G2D,
SLC45A1, VAC14, EVA1B, SMIM1, CLCNKB, TNFRSF8, FLII, PRDM16, GPR61, DIRAS3, MIIP, FSD1, AGMAT, KCNA3, DHX37, CLCNKA, PPIAL4A, MECR, AHDC1, PHC2, EBNA1BP2, GALK1, HPCA, CASS4, DCAF15,
SLC6A9, LHX1, MDS2, FOXO6, GFI1, TFAP2E, UBE2FP3, PANK4, AURKB, MMEL1, RP4-740C4.5, RSPO1, GPX7, WNT4, INSL5, RTN4R, ZMYND12, FCN3, RP11-570L14.1, DBF4B, LLGL1, TNFRSF18, CNKSR1, FHL3, CORT,
RP11-231P20.2, STIL, CCDC17, ANKRD65, ADPRS, PLPPR4, ZNF215, TRIM62, C1orf216, RUMY4, ST6GALNAC3, EPHX4, FAF1, NCLN, KDF1, LRRC20, DIO1, CFAP299, B4GALT2, TNFRSF4, TMEM222, RP5-1056L3.3, MCM5, EXO5, HROB,
KLC3, PUSL1, FAM43B, WDR77, UBE2J2, ZNF485, ZNF683, LMNB2, TPGS2, COMMD4, RHBG, BARHL2, BMP8B, DMRTA2, PLAAT1, PLEKHN1, TNFSF9, NKX2-4, PAQR7, BCL2L15, GFAP, NFYC, C1orf122, C1orf50, RHCE,
P2RX5, RP11-244H3.4, AKR7L, WDR18, GMEB1, TMEM240, MAP7D1, NUP188, DDX11L9, IQCC, TRIP13, MST1P2, IGFBPL1, ACOT7, FBXO27, COL24A1, MANEAL, THAP3, FGFR4, PODNL1, QNG1, RFLNB, EXTL1, SCNN1D, KB-1980E6.2,
ZSWIM5, RNF216P1, C1QA, CFAP144, ADD2, KRT8P32, CC2D1B, BMP8A, RP5-1052I5.2, LRRC42, TLCD4-RWDD3, NPHP4, TBX15, POLE2, BRDT, MFAP2, C1orf174, MED18, AP003068.18, PKM, TTC4, CSMD2, ORAI1, SLC25A21, ZNF684
